GO term: tRNA (m2G10) methyltransferase complex
Species: Canis lupus familiaris
Database: Gene Ontology annotations
Description: A protein complex required for the methylation of the guanosine nucleotide at position 10 (m2G10) in tRNA. In S. cerevisiae, this complex consists of at least two subunits, Trm11p and Trm112p.
Identifier: GO:0043528
Parent terms: is a tRNA methyltransferase complex
Aspect: cellular component
Evidence codes: IBA biological aspect of ancestor

Genes annotated directly (1):
- TRMT112 (tRNA methyltransferase activator subunit 11-2): part of, IBA
